Compound: protriptyline
Species: Homo sapiens
Database: DSigDB
Evidence: approved drug, ChEMBL activity

Targets (5):
- CYP2D6 (cytochrome P450 family 2 subfamily D member 6 (gene/pseudogene)): AC50 3981.07 nM; Potency 3981.1 nM; Potency 15848.9 nM; AC50 15848.9 nM
- DRD1 (dopamine receptor D1): Potency 11220.2 nM
- HSD17B10 (hydroxysteroid 17-beta dehydrogenase 10): Potency 12589.3 nM
- NFKB1 (nuclear factor kappa B subunit 1): Potency 8912.5 nM
- THPO (thrombopoietin): Potency 10000.0 nM
